# crop

Organism: Homo sapiens
Source: Harmonizome dataset TISSUES Text-mining Tissue Protein Expression Evidence Scores
Set type: tissue
Association: protein-tissue associations from automated text-mining of biomedical literature
Measurement: association by text-mining

A pouched enlargement of the gullet of many birds that serves as a receptacle for food and for its preliminary maceration; also: an enlargement of the gullet of another animal (as an insect). (BRENDA Tissue and Enzyme Source Ontology, BTO_0000301)

Genes (9):
- ADSL (adenylosuccinate lyase)
- GH1 (growth hormone 1)
- RAC3 (Rac family small GTPase 3)
- RAC1 (Rac family small GTPase 1)
- HBA2 (hemoglobin subunit alpha 2)
- GSTA3 (glutathione S-transferase alpha 3)
- GSTA4 (glutathione S-transferase alpha 4)
- GSTA2 (glutathione S-transferase alpha 2)
- GSTA1 (glutathione S-transferase alpha 1)
